Relations of Homo sapiens RXYLT1 in curated interaction databases, through Pathway Commons

RXYLT1 interacts with ATP1A3 (BioGRID) [PMID 33961781]; ATP2B2 (IntAct/BioGRID) [PMID 28514442, 33961781]; ATP2B4 (IntAct/BioGRID) [PMID 28514442, 33961781]; CANX (IntAct/BioGRID) [PMID 28514442, 33961781]; CHPT1 (IntAct/BioGRID) [PMID 28514442, 33961781]; CLTCL1 (IntAct/BioGRID) [PMID 28514442, 33961781]; E2F1 (BIND) [PMID 12808131]; FKRP (IntAct) [PMID 29477842]; FKTN (IntAct/BioGRID) [PMID 28514442, 29477842, 33961781]; GALNT12 (IntAct/BioGRID) [PMID 28514442]; GPR3 (IntAct/BioGRID) [PMID 21988832]; MAX (BIND) [PMID 12808131]; MYC (BIND) [PMID 12808131]; OS9 (IntAct/BioGRID) [PMID 28514442]; POMGNT1 (IntAct/BioGRID) [PMID 28514442, 32296183, 33961781]; RMND1 (IntAct/BioGRID) [PMID 28514442, 33961781]; RTL8C (IntAct/BioGRID) [PMID 28514442]; SEL1L (IntAct/BioGRID) [PMID 28514442, 33961781]; SLC7A3 (IntAct/BioGRID) [PMID 28514442, 33961781]; STT3B (IntAct/BioGRID) [PMID 30021884]; TGOLN2 (BioGRID) [PMID 35696571]; UCHL1 (BioGRID) [PMID 32120844]; WFS1 (IntAct) [PMID 32814053]; ZBTB18 (HPRD) [PMID 16169070].
RXYLT1 is in a complex with FKRP (IntAct) [PMID 14681455, 29477842]; FKTN (IntAct) [PMID 14681455, 29477842].